Organism: Homo sapiens
Source: Harmonizome dataset GO Molecular Function Annotations 2015
Set type: molecular function

Genes (48):
TGFBRAP1, BMP3, BMP2, GDF3, LEFTY1, TGFB2, BMP8B, SNX25, SMAD3, SMAD7, GDF5, GDF1, BMP15, BMP5, GDF6, TGFBR3, INHBC, USP15, LRG1, BMP4, AMH, MSTN, SMURF2, INHBE, GDF7,
INHBA, GDF9, TGFBR1, FKBP1A, LEFTY2, SMAD6, INHA, GDF10, NODAL, BMP6, INHBB, GDF11, TGFB3, GDF15, BMP8A, SMAD2, BAMBI, BMP10, TGFBR2, BMP7, ENG, GDF2, TGFB1

Gene list: transforming growth factor beta receptor binding
Interacting selectively and non-covalently with the transforming growth factor beta receptor. (Gene Ontology, GO_0005160)
Link: http://amigo.geneontology.org/amigo/term/GO:0005160
